faf
Drosophila melanogaster, FlyEnrichr library GO Biological Process 2018

Set type: genes annotated to a Gene Ontology biological process

Genes (93):
AP-1-2beta AP-2mu Arf6 Arl1 Arl4 Arl5 Arl6 Bet1 Cadps car Cbl Ccz1 Cdc42 Cdk5 CG31729 CG41099 CG9132 CG9308 Chmp1 CHMP2B Cirl cni Culd dco dor
eca Exo70 Frq2 fwe Gga GM130 Gmap Golgin84 hook IPIP ktub loj lqf lt Mer mop Mtl mtm nac Nsf2 nSyb nuf O-fut1 Ocrl p115
p24-1 p24-2 Pcyt1 Rab10 Rab11 Rab14 Rab18 Rab19 Rab3-GAP Rab3-GEF Rab40 Rab9Fa Rab9Fb Rich Rop Rph rush Sbf Slh spri Syt1 Syt14 Syt4 Syt7 Sytalpha
Syx4 Syx5 Syx6 Syx7 Syx8 Tango1 mTor Ubc6 Vps35 Vps39 Vps45 Vps50 Vps51 Vps52 Vps53 Vrp1 wus Ykt6
